Relations of Homo sapiens ZNF124 in curated interaction databases, through Pathway Commons

ZNF124 interacts with AMMECR1 (IntAct/BioGRID) [PMID 32296183]; AXIN2 (IntAct/BioGRID) [PMID 32296183]; BACH2 (IntAct/BioGRID) [PMID 32296183]; BCAR1 (BioGRID) [PMID 33001583]; BLZF1 (IntAct/BioGRID) [PMID 32296183]; CCDC136 (BioGRID) [PMID 32296183]; CCNDBP1 (IntAct/BioGRID) [PMID 25416956]; CUL3 (BioGRID) [PMID 35563538]; CYSRT1 (IntAct/BioGRID) [PMID 32296183]; DISC1 (IntAct/BioGRID) [PMID 32296183]; DMWD (IntAct) [PMID 32814053]; FHL5 (IntAct/BioGRID) [PMID 32296183]; FKBP1A (IntAct) [PMID 32814053]; FRS3 (IntAct/BioGRID) [PMID 32296183]; FSD2 (IntAct/BioGRID) [PMID 25416956]; GLRX3 (IntAct/BioGRID) [PMID 32296183]; GOLGA2 (IntAct/BioGRID) [PMID 25416956]; GOLGA6L9 (IntAct/BioGRID) [PMID 32296183]; GRN (IntAct) [PMID 32814053]; HAP1 (IntAct/BioGRID) [PMID 32296183]; HSPA2 (IntAct) [PMID 32814053]; KRT31 (IntAct/BioGRID) [PMID 25416956]; KRT34 (IntAct/BioGRID) [PMID 32296183]; KRT40 (IntAct/BioGRID) [PMID 25416956]; KRTAP1-1 (IntAct/BioGRID) [PMID 32296183].
ZNF124 interacts with KRTAP10-1 (BioGRID) [PMID 25416956]; KRTAP10-3 (BioGRID) [PMID 25416956]; KRTAP10-5 (IntAct/BioGRID) [PMID 32296183]; KRTAP10-7 (IntAct/BioGRID) [PMID 25416956]; KRTAP10-8 (IntAct/BioGRID) [PMID 25416956, 32296183]; KRTAP10-9 (IntAct/BioGRID) [PMID 25416956, 32296183]; KRTAP12-3 (IntAct/BioGRID) [PMID 32296183]; KRTAP4-2 (IntAct/BioGRID) [PMID 25416956]; KRTAP5-9 (IntAct/BioGRID) [PMID 25416956, 32296183]; LDOC1 (IntAct/BioGRID) [PMID 32296183]; LZTS2 (IntAct/BioGRID) [PMID 32296183]; MDFI (IntAct/BioGRID) [PMID 25416956, 32296183]; MEOX2 (IntAct/BioGRID) [PMID 25416956, 32296183]; MID2 (IntAct/BioGRID) [PMID 32296183]; MTUS2 (IntAct/BioGRID) [PMID 32296183]; NBPF19 (BioGRID) [PMID 32296183]; NOTCH2NLA (IntAct/BioGRID) [PMID 25416956, 32296183]; NOTCH2NLC (IntAct) [PMID 32296183]; OGT (IntAct/BioGRID) [PMID 32296183]; PAX6 (IntAct/BioGRID) [PMID 32296183]; PDE4DIP (IntAct/BioGRID) [PMID 32296183]; RPS12 (IntAct/BioGRID) [PMID 30021884]; SPRED1 (IntAct) [PMID 32814053]; SRRM4 (IntAct/BioGRID) [PMID 32296183]; SSX2IP (IntAct/BioGRID) [PMID 25416956].
ZNF124 interacts with SYCE1 (IntAct/BioGRID) [PMID 25416956]; TCF4 (IntAct/BioGRID) [PMID 25416956, 32296183]; TRAF1 (IntAct/BioGRID) [PMID 25416956, 32296183]; TRIM25 (BioGRID) [PMID 29117863]; TRIM28 (BioGRID) [PMID 33961781]; TRIM55 (IntAct/BioGRID) [PMID 31391242]; TRIM63 (BioGRID) [PMID 31391242]; TSGA10 (IntAct/BioGRID) [PMID 25416956]; UBL5 (IntAct/BioGRID) [PMID 32296183]; WFS1 (IntAct) [PMID 32814053]; ZMAT1 (BioGRID) [PMID 32296183]; ZNF526 (IntAct/BioGRID) [PMID 32296183]; ZNF660 (IntAct/BioGRID) [PMID 32296183]; ZNF837 (IntAct/BioGRID) [PMID 32296183]; ZRANB1 (IntAct/BioGRID) [PMID 32296183].